Organism: Schizosaccharomyces pombe
Source: PomBase single-locus phenotype annotations

Genes whose perturbation gives this phenotype (2):
- zfs1 (zinc finger protein): zfs1-delta182 (partial_amino_acid_deletion, Not assayed or wild type, Enzyme assay data) PMID:30601114; zfs1-delta322 (partial_amino_acid_deletion, Not assayed or wild type, Enzyme assay data) PMID:30601114; zfs1-delta34 (partial_amino_acid_deletion, Not assayed or wild type, Enzyme assay data) PMID:30601114; 3 more
- puf3 (pumilio family RNA-binding protein Puf3): puf3deltaN258 (partial_amino_acid_deletion, Not assayed or wild type, Enzyme assay data) PMID:41184513; puf3-delta181 (partial_amino_acid_deletion, Not assayed or wild type, Enzyme assay data) PMID:30601114; puf3-delta300 (partial_amino_acid_deletion, Not assayed or wild type, Enzyme assay data) PMID:30601114; 6 more

Phenotype: decreased nuclear-transcribed mRNA poly(A) tail shortening
A cellular process phenotype observed in the vegetative growth phase of the life cycle in which shortening of the poly(A) tail of a messenger RNA (mRNA) molecule is decreased.
Identifier: FYPO:0006809
Synonyms: decreased nuclear-transcribed mRNA poly(A) tail shortening during vegetative growth; reduced nuclear-transcribed mRNA poly(A) tail shortening
Parent terms: is a abnormal deadenylation-dependent decay
